# abnormality of brainstem morphology

Organism: Homo sapiens
Source: Harmonizome dataset HPO Gene-Disease Associations
Set type: phenotype
Association: gene-phenotype associations by mapping disease genes to disease phenotypes
Measurement: association by data aggregation

An anomaly of the brainstem. (Human Phenotype Ontology, HP_0002363)

Genes (49):
- NPHP1 (nephrocystin 1)
- AHI1 (Abelson helper integration site 1)
- PIEZO2 (piezo type mechanosensitive ion channel component 2)
- PIGA (phosphatidylinositol glycan anchor biosynthesis class A)
- B3GALNT2 (beta-1,3-N-acetylgalactosaminyltransferase 2)
- TUBB3 (tubulin beta 3 class III)
- MYH3 (myosin heavy chain 3)
- COG5 (component of oligomeric golgi complex 5)
- GMPPB (GDP-mannose pyrophosphorylase B)
- ASNS (asparagine synthetase (glutamine-hydrolyzing))
- CRPPA (CDP-L-ribitol pyrophosphorylase A)
- PAFAH1B1 (platelet activating factor acetylhydrolase 1b regulatory subunit 1)
- DOCK7 (dedicator of cytokinesis 7)
- DYNC1H1 (dynein cytoplasmic 1 heavy chain 1)
- HOXA1 (homeobox A1)
- FKRP (fukutin related protein)
- CHMP1A (charged multivesicular body protein 1A)
- TUBA1A (tubulin alpha 1a)
- FGFR3 (fibroblast growth factor receptor 3)
- TUBA8 (tubulin alpha 8)
- TSEN54 (tRNA splicing endonuclease subunit 54)
- TUBB (tubulin beta class I)
- WNT1 (Wnt family member 1)
- PMM2 (phosphomannomutase 2)
- TMEM67 (transmembrane protein 67)
- FLVCR2 (FLVCR choline and putative heme transporter 2)
- VRK1 (VRK serine/threonine kinase 1)
- FKTN (fukutin)
- LARGE1 (LARGE xylosyl- and glucuronyltransferase 1)
- TSEN2 (tRNA splicing endonuclease subunit 2)
- KIFBP (kinesin family binding protein)
- NDE1 (nudE neurodevelopment protein 1)
- ADGRG1 (adhesion G protein-coupled receptor G1)
- LAMB1 (laminin subunit beta 1)
- CSPP1 (centrosome and spindle pole associated protein 1)
- SQSTM1 (sequestosome 1)
- POMGNT1 (protein O-linked mannose N-acetylglucosaminyltransferase 1 (beta 1,2-))
- TUBB2A (tubulin beta 2A class IIa)
- B3GNT1
- VLDLR (very low density lipoprotein receptor)
- TMEM216 (transmembrane protein 216)
- POMT2 (protein O-mannosyltransferase 2)
- ASXL1 (ASXL transcriptional regulator 1)
- POMK (protein O-mannose kinase)
- TNFRSF11A (TNF receptor superfamily member 11a)
- CEP290 (centrosomal protein 290)
- POMT1 (protein O-mannosyltransferase 1)
- INPP5E (inositol polyphosphate-5-phosphatase E)
- FH (fumarate hydratase)

Link: http://compbio.charite.de/hpoweb/showterm?id=HP:0002363
